microRNA set: ESR2
Species: Homo sapiens
Database: miEAA, miRTarBase mature

microRNAs (60):
hsa-miR-106a-5p, hsa-miR-106b-5p, hsa-miR-1224-3p, hsa-miR-1234-3p, hsa-miR-140-3p, hsa-miR-140-5p, hsa-miR-150-5p, hsa-miR-17-5p, hsa-miR-1827, hsa-miR-186-3p, hsa-miR-19a-5p, hsa-miR-19b-1-5p, hsa-miR-19b-2-5p, hsa-miR-203a-5p, hsa-miR-2052, hsa-miR-20a-5p, hsa-miR-20b-5p, hsa-miR-302a-3p, hsa-miR-302b-3p, hsa-miR-302c-3p, hsa-miR-302d-3p, hsa-miR-302e, hsa-miR-30a-5p, hsa-miR-3126-3p, hsa-miR-3176,
hsa-miR-3190-5p, hsa-miR-335-5p, hsa-miR-372-3p, hsa-miR-373-3p, hsa-miR-3914, hsa-miR-3922-3p, hsa-miR-4312, hsa-miR-4438, hsa-miR-449b-3p, hsa-miR-4691-3p, hsa-miR-4731-5p, hsa-miR-5089-5p, hsa-miR-512-3p, hsa-miR-519d-3p, hsa-miR-520a-3p, hsa-miR-520b-3p, hsa-miR-520c-3p, hsa-miR-520d-3p, hsa-miR-520e-3p, hsa-miR-520g-3p, hsa-miR-520h, hsa-miR-526b-3p, hsa-miR-5589-5p, hsa-miR-619-5p, hsa-miR-6504-3p,
hsa-miR-6506-5p, hsa-miR-6726-3p, hsa-miR-6778-3p, hsa-miR-6807-5p, hsa-miR-7107-5p, hsa-miR-7151-3p, hsa-miR-873-5p, hsa-miR-92a-3p, hsa-miR-93-5p, hsa-miR-95-5p
